GO term: transcription coregulator binding
Species: Arabidopsis thaliana
Database: Gene Ontology annotations
Description: Binding to a transcription coregulator, a protein involved in regulation of transcription via protein-protein interactions with transcription factors and other transcription regulatory proteins. Cofactors do not bind DNA directly, but rather mediate protein-protein interactions between regulatory transcription factors and the basal transcription machinery.
Identifier: GO:0001221
Parent terms: is a transcription factor binding
Child terms with annotated genes: transcription corepressor binding (13)
Aspect: molecular function
Evidence codes: EXP inferred from experiment

Genes annotated directly (1):
- DREB2A (DRE-binding protein 2A): enables, EXP (has input RCD1) PMID:27881680

Further genes annotated to more specific terms (13):
AT3G55240, BPC1, BPC2, BPC3, CLF, EMF2, FIE, MSI1, RAP2.7, TOE2, VRN2, ZAT6, ZF1
